Organism: Mus musculus
Source: RegNetwork

Targets (15):
- Atm (ataxia telangiectasia mutated)
- Top3b (topoisomerase (DNA) III beta)
- Xrcc2 (X-ray repair complementing 2)
- Pcna (proliferating cell nuclear antigen)
- Rpa3 (replication protein A3)
- Fen1 (flap structure specific endonuclease 1)
- Brca2 (breast cancer 2, early onset)
- Smc1b (structural maintenance of chromosomes 1B)
- Sycp1 (synaptonemal complex protein 1)
- Dmc1 (DNA meiotic recombinase 1)
- Sycp3 (synaptonemal complex protein 3)
- Rpa1 (replication protein A1)
- Msh4 (mutS homolog 4)
- Rad50 (RAD50 double strand break repair protein)
- Rpa2 (replication protein A2)

Regulator: Spo11 (SPO11 initiator of meiotic double stranded breaks)
